Relations of Homo sapiens CCDC200 in curated interaction databases, through Pathway Commons

CCDC200 interacts with TRIM25 (BioGRID) [PMID 29117863].